Disease: multiple congenital anomalies-neurodevelopmental syndrome, X-linked
Species: Homo sapiens
Database: GenCC gene-disease validity submissions
Identifier: MONDO:0025351

Genes (1):
- OTUD5 (OTU deubiquitinase 5): moderate (x-linked, ClinGen) PMID:23827681 PMID:28343629; strong (x-linked, Labcorp Genetics (formerly Invitae)) PMID:29302074 PMID:33131077; strong (x-linked, G2P) PMID:33131077 PMID:33523931; strong (x-linked, PanelApp Australia) PMID:33131077 PMID:33523931
